# cellular protein localization (GO:0034613)

Organism: Danio rerio
Source: FishEnrichr library GO Biological Process 2018
Set type: genes annotated to a Gene Ontology biological process

Genes (51):
napbb, si:ch73-170d6, adprh, arl14, rab6bb, rab5aa, sec31b, rab5c, sar1ab, tbc1d2b, mlc1, LOC100330257, stx11b, tbc1d15, tmed9, arf3b, rab18b, stx10, rab18a, tbc1d10ab, rab4b, arf2b, rab5ab, si:ch211-255i20, stx16,
rab39bb, copz2, napab, rab5b, napaa, wdr45, stx17, tbc1d16, stx11a, tbc1d25, stx19, pick1, rab6ba, copz1, arf2a, rab21, stx12l, tbc1d10aa, napba, arf3a, stx12, snx17, tbc1d14, sec31a, trappc8,
tbc1d17
